Gene set: Cytoproct
Species: Homo sapiens
Database: Enrichr library Jensen COMPARTMENTS
Set type: proteins located in a subcellular compartment
Resource: http://compartments.jensenlab.org/

Genes (10):
- ANXA2 (annexin A2)
- CALM1 (calmodulin 1)
- CALM2 (calmodulin 2)
- CALM3 (calmodulin 3)
- DDX41 (DEAD-box helicase 41)
- GFER (growth factor, augmenter of liver regeneration)
- NSF (N-ethylmaleimide sensitive factor, vesicle fusing ATPase)
- TRIM33 (tripartite motif containing 33)
- VAMP7 (vesicle associated membrane protein 7)
- YKT6 (YKT6 vesicular SNARE protein)
